# positive regulation of T cell receptor signaling pathway

Organism: Mus musculus
Source: Gene Ontology annotations
Aspect: biological process
Evidence codes: IBA biological aspect of ancestor; IEA electronic annotation; IMP mutant phenotype; ISO sequence orthology; ISS sequence or structural similarity

Any process that activates or increases the frequency, rate or extent of signaling pathways initiated by the cross-linking of an antigen receptor on a T cell.

Genes annotated directly (18):
- Ada (adenosine deaminase): acts upstream of or within, IMP (positively regulates T cell receptor signaling pathway) PMID:11435465
- Btrc (beta-transducin repeat containing protein): acts upstream of or within, ISO
- Card11 (caspase recruitment domain family, member 11): involved in, IMP PMID:12154356; IBA; IEA; ISO
- Ccr7 (C-C motif chemokine receptor 7): involved in, IMP PMID:17785582
- Cd226 (CD226 antigen): involved in, IBA; IEA; ISO
- Cd80 (CD80 antigen): involved in, ISS; ISO
- Cd86 (CD86 antigen): involved in, ISS; ISO
- Cyld (CYLD lysine 63 deubiquitinase): acts upstream of or within, IMP PMID:16501569
- Dusp22 (dual specificity phosphatase 22): acts upstream of or within, ISO
- Kcnn4 (potassium intermediate/small conductance calcium-activated channel, subfamily N, member 4): involved in, IEA; ISO
- Lipa (lipase A, lysosomal acid type): acts upstream of or within, IMP PMID:19179613
- Nectin2 (nectin cell adhesion molecule 2): involved in, IBA; IEA; ISO
- Prkd2 (protein kinase D2): involved in, IMP PMID:20819079
- Tespa1 (thymocyte expressed, positive selection associated 1): involved in, IMP PMID:22561606; IBA
- Trat1 (T cell receptor associated transmembrane adaptor 1): acts upstream of or within, ISO PMID:11390434 | involved in, IBA
- Ubr2 (ubiquitin protein ligase E3 component n-recognin 2): involved in, IEA; ISO
- Usp12 (ubiquitin specific peptidase 12): acts upstream of or within, ISO PMID:26811477
- Usp46 (ubiquitin specific peptidase 46): acts upstream of or within, ISO PMID:26811477

Genes annotated directly: involved in, ISO (4):
- Rab29 (RAB29, member RAS oncogene family)
- Fcer1g (Fc receptor, IgE, high affinity I, gamma polypeptide)
- Rps3 (ribosomal protein S3)
- Rela (Rela proto-oncogene, NFKB subunit)

Genes annotated directly: involved in, ISS; IEA; ISO (5):
- Bcl10 (B cell leukemia/lymphoma 10)
- Cd28 (CD28 antigen)
- Cd81 (CD81 antigen)
- Ikbkg (inhibitor of kappaB kinase gamma)
- Taok3 (TAO kinase 3)

Identifier: GO:0050862
Synonyms: positive regulation of T cell receptor signalling pathway; positive regulation of T lymphocyte receptor signaling pathway; positive regulation of T lymphocyte receptor signalling pathway; positive regulation of T-cell receptor signaling pathway; positive regulation of T-lymphocyte receptor signaling pathway; positive regulation of T-lymphocyte receptor signalling pathway
Parent terms: is a regulation of T cell receptor signaling pathway; is a positive regulation of antigen receptor-mediated signaling pathway
Regulates: positively regulates T cell receptor signaling pathway
